# Elastic fibre formation

Organism: Homo sapiens
Source: Harmonizome dataset Reactome Pathways 2014
Set type: pathway

Genes (41):
TGFB1, FBN3, FBN1, ITGB8, FBN2, BMP4, VTN, TGFB2, MFAP4, ITGB3, EFEMP1, TGFB3, LTBP2, LTBP3, FURIN, MFAP1, LTBP1, BMP7, LTBP4, ITGA5, LOX, FBLN5, ITGB6, BMP2, MFAP5,
FBLN2, ITGB1, LOXL3, FBLN1, ITGA8, ITGB5, BMP10, MFAP2, MFAP3, GDF5, ITGAV, ELN, LOXL1, LOXL4, LOXL2, EFEMP2

Link: http://www.reactome.org/PathwayBrowser/#/R-HSA-1566948
